Organism: Mus musculus (genes given as human orthologs)
Source: Harmonizome dataset Allen Brain Atlas Adult Mouse Brain Tissue Gene Expression Profiles
Set type: tissue
Association: gene-tissue associations by differential expression of gene across tissues
Measurement: gene expression by in situ hybridization

High expression (541):
GJC1, MYO5A, ADARB2, THEMIS, FRYL, ABHD12B, CRYBB3, SOCS6, SPTLC2, FHDC1, EML3, SLC35E2B, PPARD, SECISBP2L, MCU, KHDC4, PEAK1, EXTL3, CRYBG1, RHOU, GLRX2, TBC1D14, LEF1, SH3D19, LAMP2,
MRPS9, SNAPC5, RAB37, ADARB1, ERO1B, NSMF, LHFPL6, PCDHA1, TMEM131, PTPN4, IFT57, SAMD5, SYT9, CAPN10, PDZD8, CCDC175, IYD, HEXIM1, EHBP1, IRAG1, PRKCD, PPP2R5D, SYNJ2, RAB4A, DEPDC5,
TBC1D25, PPP4R4, MB21D2, KDM3B, F2R, GGT7, TP63, SRXN1, IAH1, ATP2A2, TTLL7, FAM110B, ZFAT, MTMR7, ZNF804A, VANGL1, SCUBE2, GPR12, TSPAN14, RAMP3, SIAH1, GDF11, FRAS1, ZNF585A, NCEH1,
ADGRF5, TEX56P, BMERB1, PALS2, NDUFA10, RTTN, SLC25A37, DNAAF19, BOD1L1, ENAH, RORA, GDPD5, PLEKHG1, AFAP1, IFNB1, LCN8, NCBP3, CEND1, PLCB4, RRP9, GLIPR2, LRTM2, UROS, PPM1H, TAS2R13,
HYCC2, RHOB, TAFA4, EPO, OAS2, FBXO9, GBE1, ATP11C, FANCL, KCNC2, OGFRL1, TMEM139, DNAI1, TNNT1, PTPN7, USP44, IRS2, MEDAG, KCNQ3, ATP5F1D, PTPN3, ARL5C, NEK1, AMOTL1, ADAMTS19,
RAP1GDS1, SERGEF, OR6A2, TLCD4, APBB2, FAM20C, SHISAL1, IGF1R, RORB, GZMA, PALM2AKAP2, CNKSR1, PRSS37, HOMER2, ARSA, SLC22A16, CACNB2, OGG1, TFCP2L1, IL1B, PRDX5, FAR2, ARHGAP28, ITGB3, CETN1,
CLMN, GABBR2, GRK1, ACKR3, ZSCAN21, WRAP73, FZD6, EML1, CASP16P, CCDC136, PLGRKT, RAB3C, CHRNA4, SASH1, C11orf87, RCAN2, SHC3, SLCO1B3, XYLT2, MYH13, CLPX, FIGN, CPLX1, GABRA4, CBX4,
KLHL11, CNTN4, SERPINA7, IQCK, VSIG8, ARL3, ADAMTS15, TRMT10C, NRIP3, TMEM220, IFT122, ZBTB38, PDP1, B4GALT5, GSS, ZDHHC11, GABRD, DLST, NRL, CAMK1D, LRRTM1, MLEC, MIEF2, ABCA9, MEGF9,
CADM4, FEZ2, TFEB, MANBA, HR, TRDMT1, GABRB2, CACNA1C, TPGS2, TLN2, ANAPC7, RELL1, PLEC, CDYL, MEFV, PPP2R5E, NUP37, FADS6, PPP2CB, ADGRA1, RGS16, WFDC9, AKR1C4, WRN, TMEM163,
CENPC, AKR1E2, PHACTR4, GRM1, CNKSR3, CTNNBIP1, ADCY10, FLNB, ZFAND6, ZMAT4, MYBPH, CATSPERZ, WDR5, RRAD, HRH3, FAM163A, OPN3, SLC45A1, SETD7, CHRNB2, PKD2, VCF1, MYO1B, SLITRK6, NSMCE2,
CSE1L, YBEY, UNC45A, MINDY2, INPP4B, NOPCHAP1, ESYT2, MGST3, MYLK4, TTC19, ST6GALNAC1, POLR1E, NARF, ENTREP1, ITGAE, PALLD, BOK, MSRB1, GOT2, ANKRD34C, NTNG1, BTBD6, SENP8, HMMR, ELMO1,
CFTR, RASL11A, AVPI1, FH, PAQR8, CCDC134, CDC6, OLR1, PHLPP1, CTHRC1, REPS2, UBE2W, TASL, CFAP107, RMI1, CCM2, GALNT9, GLRX, TUBGCP5, PCP4, TAGAP, FUNDC2, CLMB, GRK3, PLEKHA8,
TEKT5, PDHX, NCAPD3, SMIM20, OPLAH, PTF1A, UGT2A1, PPM1L, PAXX, SIK3, ADPGK, OR4E2, TSPAN11, OR1J1, OXNAD1, DHX36, GPC1, MRGBP, SACK1C, PARP2, PRKCH, FABP1, ORC2, PRSS27, DDAH1,
ASPRV1, BTBD2, LIG4, ZFAND1, NR2F1, UNKL, ATG9A, KAT14, YEATS2, GRK5, RETREG1, KCNJ9, RGS8, CLVS1, AGFG1, ALPI, RAP1GAP, FUT9, PRKD1, PHETA2, EVA1B, GALNT17, SEL1L3, NT5DC3, LMNTD2,
ECM1, TM7SF2, SEMA6A, PLEKHD1, SLC24A2, TPGS1, WNT3, GLMN, KCNJ12, PDE7B, CKAP4, CBX8, LOXL4, SHOX2, NUDT4, GADD45B, NUDT19, MICAL2, TSGA13, IL1RAP, VASH2, SPOCK1, DGKI, TSPAN33, HESX1,
RNF220, ACOT13, TFDP2, TP53INP2, BMPER, PLEKHM2, ARID5A, DCLK2, PYCR2, NADK2, SDK2, SLC25A41, MGAT5, KCNJ2, UBE2G1, COLGALT2, VWC2, FGF16, ARL14EP, ABCF1, GPR107, MMGT1, OSBPL5, DRD3, PGK1,
RASSF3, TRNP1, IL18R1, CDKL5, LPP, KITLG, SCN2B, MTUS2, SLC6A13, SULT1C2, SPTAN1, DLGAP4, CHEK2, KCNIP4, EPN3, ILDR1, ACAD11, TSPAN9, PCDHB11, SAP30BP, PCDH9, SPOCK3, IL9R, WDR44, GTF2IRD1,
SNAP23, MAP3K21, ZDHHC22, PI4K2B, SHANK3, PCCB, FBXO48, EEF2KMT, COQ9, NIN, EFNA4, TSG101, FEN1, GCDH, CCDC60, CHD9, QRFPR, CTRC, NFE2L3, RCC2, IL23A, APIP, COL6A6, MRPL3, FRMD4A,
PMVK, RMDN2, NGF, VIPR2, UQCRFS1, CGAS, UNC5C, MRGPRD, NT5C3B, ZDHHC14, MPC2, MIF4GD, GALNT5, RAD54L2, RASGEF1B, FGD3, ATG4A, LANCL3, UFL1, NIPSNAP2, APC, LYPD8, ATXN7L3, TUBB2A, MPHOSPH9,
RAPH1, NEIL2, SIGLECL1, GRB14, TIMM10B, SLC15A5, SURF6, C14orf93, HUS1B, FGF17, SLCO2A1, LAMA5, MEIOB, BRF2, UTP11, MECP2, ATRX, HIRA, TNFRSF11A, TRIM65, RIMS3, KCNA4, IFI35, COMT, EIF2B3,
IQCE, INPP5A, NCOA1, MRPS28, TENT4B, FRMPD1, ARHGEF37, SKIC8, TMEM164, TBC1D22A, CDK16, AKAP10, UNC119B, FCAMR, ANKRD22, THSD7A, HSD17B1, L1CAM, POLR2F, DSG3, RBFOX1, TXK, FAM185A, VGLL1, RIT1,
PPFIBP1, ZSCAN5B, SACK1E, WNK2, TMEM258, TMPRSS3, PTAR1, SLC1A1, PAX1, SYTL3, OSBPL3, FES, TDP2, APOBEC4, MYO5C, MLF2

Low expression (331):
TSR3, TAGLN2, AADACL4, FSCN3, CACYBP, NEU2, SLC9A9, ZNF518A, WSCD2, CCDC171, XTBD1, MMD2, FBN1, CCR8, AFDN, B3GNT2, CROCC, ARHGAP33, NSMCE1, STX19, TRPC5, NEURL1, GTF2A2, TSPYL5, SLC35D4,
PPP1R3B, USB1, RPS10, CTDSPL, CYP2C8, EML5, C1QTNF3, CDH9, MCEMP1, ZFP82, HUNK, CFI, SPEF2, EPB41L1, KLHDC8B, TMEM217, SYN3, H3C15, KRT32, RABL3, GCNT2, EPHX1, TOR1A, TLR1, SLC39A6,
PDZRN3, ACAT2, SLAIN2, MPP4, LAYN, TST, ACSM4, PSMD12, MRGPRX3, CUL4B, CXorf66, GARIN5A, C8orf58, GMIP, RPA3, TMEM181, PGC, LYZL4, PJVK, MAP2K1, CTSK, SLC22A25, RYR2, CHMP2A, DPM2,
TMEM109, ATAD2, MAP4K1, GASK1B, SCGB3A1, ATP10B, GATA4, IL1RAPL2, HPS4, CHST15, EIF3K, PLCXD3, AMER3, IL16, DTNA, C1orf115, TRAM2, ERP29, MRPS18C, CLN8, C1orf21, LMAN2L, SLC67A2, HM13, CACNA1E,
CRIPTO, FASLG, HCN1, COL6A1, FUNDC1, PHYHIPL, MKRN2OS, PAK6, KDM8, STXBP5L, ENSA, CD96, CADM1, GBP6, PSMF1, BTG3, CYP26A1, GPR85, MAML3, CADPS2, QRFP, CTBP2, DCBLD1, RSPO2, AGRP,
ETFB, IQSEC3, DLGAP2, GRXCR2, RELN, NGEF, ADGRA3, SSBP2, SLC6A14, SLC7A14, OCSTAMP, SFRP1, ANKEF1, ZNF780A, POLR2D, ACTN1, GPRIN1, RWDD2B, CPA1, VAV2, LCLAT1, GORASP1, SNX4, CNTF, MLC1,
ZNF446, ACTR3, LACC1, ASPHD2, PELI3, PARP9, SOX5, ANO2, PARM1, NXN, GREB1L, PUDP, RPS12, MARCHF4, RAPGEF4, SSBP3, SMURF2, ADCYAP1R1, RBIS, STARD7, RNPS1, SRGAP3, LZTFL1, DAB1, BCAS2,
A1CF, TBL1X, TMEM131L, MMP8, TMEM219, NME8, MSL1, PRR9, TAS2R7, SSH2, IGSF21, DKK3, PTN, P3H1, PENK, RHBDL3, CRISPLD1, NLGN2, TLR8, C1GALT1, PPIL1, TMBIM4, PLK5, GTSF1L, KLHL31,
NUFIP1, FIGNL1, COQ4, LOC728392, PSD, VANGL2, CNR1, PABPC4, CEP192, SLC9A5, SERPINI1, PFKFB4, CFAP206, SLC22A17, ATP8A1, SPHKAP, COX4I2, PPM1D, PTBP3, YTHDF2, MROH6, GBP2, TAP2, RGS14, GLYCTK,
PHC2, TMEM221, UBR1, CIMAP1C, BTK, LAMP5, RADIL, NFYA, GSE1, C2CD4A, ZBTB11, GCK, HSPA14, REEP6, RCAN1, NCAM2, ACVR2A, LAS1L, FCHO2, RGS10, HLTF, SLA, VPS26B, SPX, RASGEF1A,
SLC25A24, HEMGN, DLG1, MESP1, AKR1B1, DTWD1, CPNE6, PPP1R14D, INTS8, MARCHF1, ERAP1, HMGCS2, LRPAP1, TSN, CFLAR, RNF41, TMCO4, AOX1, MS4A3, PRELP, WASHC1, SDR42E1, GOLGA7B, CIC, YAE1,
NRAS, IGFBP6, STAG1, INSRR, EXOC6, COX16, RAB26, ADAM2, DUOXA2, RTP1, OXA1L, BPIFA3, NPTX1, NTRK3, CD164, RFX3, EID2B, TRERF1, NEK8, PDIK1L, DEGS2, C8orf34, LYSET, FREM2, LRRC73,
TMEM185B, METTL18, PAX9, CRH, TLE1, PHF6, TMEM37, ISLR, LAIR1, ANO9, RPS6KA2, HDAC10, BCL6, PCSK5, SUSD4, SPNS2, AP4E1, STOM, ITFG1, RBBP8, KDM5C, P2RX2, HEATR6, SAMSN1, WFIKKN2,
CELF4, TSPAN31, GMPPA, NDST4, RHPN1, LMNB2

Gene set: Ventral group of the dorsal thalamus
